Organism: Gallus gallus
Source: miRDB v6.0
Method: targets predicted by MirTarget, scored from 50 to 100; a score above 80 is most likely real

Predicted targets, score 80 to 90 (20):
FCN3, PDYN, ARID3C, PAICS, PRC1, RCAN1, USO1, MURC, TSR3, MYH11, MKNK2, SELENOF, AHCYL2, SH2D6, LOC430433, KY, PATZ1, PCASP2, RXRA, PPP2R3A

Predicted targets, score 90 to 100 (4):
- FZD8 (frizzled class receptor 8)
- ONECUT2 (one cut homeobox 2)
- PDCD11 (programmed cell death 11)
- TRIM39.2 (tripartite motif containing 39.2, MHCB region)

Transcript models since retired from RefSeq, score 80 or more (14):
- XM_015292524
- XM_015273944
- XM_015288725
- XM_003642463
- XM_015292523
- XM_015273948
- XM_015284534
- XM_015273950
- XM_015273947
- XM_015286166
- XM_015282782
- XM_015273946
- XM_015282781
- XM_015273951

microRNA: gga-miR-1708
